Organism: Homo sapiens
Source: ChEA3 tissue library, hematopoietic
Content: genes co-expressed with the factor in samples of this tissue

Co-expressed genes (300):
RP11-484D4.3, CDY12P, CDY13P, CARTPT, RP11-224O19.5, RP11-244K5.7, TTC39CP1, PDCL2P1, MTHFD2P4, AC007064.25, OR7E13P, FAHD2A, MTND4P10, RP11-529A4.12, PIP5K1P1, HMGB1P46, AMD1P2, RP11-793H4.1, PRELID3BP5, SPRN, RPS20P32, DASS-312M4.10, RP11-129H15.4, RPL5P35, RP11-191A15.4,
ZNF886P, DTL, GAPDHP33, SOX5P1, ZDHHC3, RP11-493L12.6, RPL37P25, KRTAP13-2, MTCO1P47, VPS37C, NISCH, AC123900.2, CEP89, TSR3, RP11-498D10.8, UBQLN2, SHMT1, RP5-864K19.6, CYP4F35P, NOD1, MBLAC2, RP11-90E9.1, DHRS13, OR5BK1P, RBM22P4,
PPP1R12BP2, PATE3, TMEM244, AL135791.1, PDSS1P2, CTB-20D2.1, G3BP2, COPG2, RP11-359B20.1, PDCD10, GGTLC2, SMPD1, UBQLNL, CD5, RPS15P9, RANP5, DPPA5P2, ATP5MC2P3, RP11-478C6.5, XIAP, ZAR1L, RP11-548N1.1, TM4SF5, RP11-244N20.7, NUDT12,
ZFP91, RP11-272L13.2, CLIP4, DGUOK, AC097523.1, LL22NC03-23C6.12, RALGAPB, RIOX1, AFF4, FXYD7, RP11-91P24.1, RPS3AP47, PHKA2, ADAMTS3, OR13D3P, SETP7, RPS26P4, ZNF214, UMPS, FZD7, ZNF311, THAP6, HNRNPA1P4, PDCD2, ZNF146,
GPR62, SRCAP, DPPA5P4, GALNT4, SELENOV, OR56B2, XRCC4, PPAT, SRRD, OR7E21P, ZNF398, CYP51A1, RP4-535B20.2, RP11-288C17.3, ELOCP30, RSPH9, AF196972.4, RRAGD, SORL1, AC016629.7, RP11-361M10.4, CEP95, LYAR, ELAC2, HSPE1P16,
EVPLL, RP11-302K17.4, PIK3C2A, EEF1A1P25, HMGB1P18, IFNL2, LRRC53, CTD-2349P21.1, METTL8P1, RP11-9G10.1, STX12, RP1-72A23.1, CAAP1, MBD3L1, SOBP, GABARAPL1, CFAP77, TRBV5-1, LIG1, TRBV7-4, NSRP1P1, PRDX2P2, RSL24D1P9, S100A11P1, TFAMP2,
DNAJC28, DENND11, AC016700.4, RP11-365O16.5, KCNK1, SUMO2P20, HELZ, ZHX1-C8orf76, GALNT1, RP11-424E7.3, SERF1A, TRAPPC9, HIPK3, SRP19, IL26, RPL31P7, DIXDC1, RPL7P13, SLC52A2, RP11-12M9.3, TMCO5A, FRG1KP, FRMD8, TMEM132D, RP11-651H2.1,
ICE1, GLOD4, TRIM52, ZNF317P1, GUSBP1, SNAPIN, RP11-187C18.3, METTL5, SAP18P2, CEP57L1P1, SEPTIN7P5, RP11-763B22.11, RP11-216N21.1, TXNL1, DCAF4L1, RPL17P43, CFAP44, TRBJ2-6, RP11-173G21.1, OXCT2P1, RPL24P7, RP11-53I6.1, SNRPEP7, HTR3A, MAGED1,
PSMD12P1, AKT2, AC115617.2, RP11-115D7.3, SLC29A3, NRADDP, MSANTD3-TMEFF1, OR7E126P, NR3C2, HMGB3, PTAR1, NPR3, GALNT6, RPL13AP23, SEPTIN7P6, AC013267.1, RPL23AP7, OFD1P17, GRK6P1, ABC13-48559800H2.2, CEP57L1, TM9SF2, RP11-534L6.3, RP11-43P8.2, MANEA,
ZCCHC10, RP11-83J16.3, RPS2P48, H3P12, MAL, PRDM15, SHLD2P1, MTURN, AC007016.3, LARP7, SPATS2L, DUSP7, ITM2BP1, AC069282.6, NDUFS6P1, RP11-219G10.1, ZNF572, FAM13A, RP11-106M3.2, RP11-151H2.3, DOP1B, RP4-595K12.2, BMS1P4, RP11-1267H10.4, PSMD7,
TCEAL6, PPATP1, MORF4L1P6, NDC1, RMND5A, CLRN3, RPL7AP33, RP11-27G13.5, ADGRF4, CYCSP44, C3P1, SLC25A51, OR2C3, RICTOR, RPL7P24, SMIM9, RP1-182O16.1, RP11-118D22.3, UBQLN1, SPTSSA, KMT2A, STARD3NL, FBXL4, NHLH1, UCN,
COA5, OVGP1, LRRC8D, COX6CP7, BMP2KL, NBEA, MED13, CDK12, TBL1X, TXNL4B, RP11-20D14.4, FIP1L1, NCBP2AS2, RP5-1073F15.1, RP11-444E17.6, YAF2, TTC5, RP11-71H17.1, RP11-1018J11.1, OSBPL3, CDH10, RP11-480N24.4, MTATP6P29, SHLD2P3, NELL2

Transcription factor: ATMIN (ATM interactor)
